Organism: Xenopus tropicalis
Source: Alliance of Genome Resources disease annotations
Evidence codes: IEA electronic annotation

Associated genes (1):
- st3gal3 (ST3 beta-galactoside alpha-2,3-sialyltransferase 3): implicated via orthology, IEA based on ST3GAL3 (Hsa)

Disease: developmental and epileptic encephalopathy 15
A developmental and epileptic encephalopathy that has material basis in homozygous or compound heterozygous mutation in the ST3GAL3 gene on chromosome 1p34.
Identifier: DOID:0080414
Synonyms: DEE15; early infantile epileptic encephalopathy 15; EIEE15
Parent terms: is a early infantile epileptic encephalopathy; is a autosomal recessive disease; is a developmental and epileptic encephalopathy
